Organism: Mus musculus (genes given as human orthologs)
Source: Harmonizome dataset MPO Gene-Phenotype Associations
Set type: phenotype
Association: gene-phenotype associations from phenotyping studies of knockout mice
Measurement: association by various assays depending on phenotype

Genes (10):
- DLX5 (distal-less homeobox 5)
- GSC (goosecoid homeobox)
- ZEB1 (zinc finger E-box binding homeobox 1)
- SIX1 (SIX homeobox 1)
- TCOF1 (treacle ribosome biogenesis factor 1)
- PRKRA (protein activator of interferon induced protein kinase EIF2AK2)
- E2F4 (E2F transcription factor 4)
- COL1A1 (collagen type I alpha 1 chain)
- ALDH1A3 (aldehyde dehydrogenase 1 family member A3)
- AKR1A1 (aldo-keto reductase family 1 member A1)

Set: abnormal turbinate morphology
any structural anomaly of the small curved bones that extends horizontally along the lateral wall of the nasal passage (Mammalian Phenotype Ontology, MP_0002244)
Link: http://www.informatics.jax.org/searches/Phat.cgi?id=MP:0002244
